Cell type: Dendritic cell, Brain, Glioma
Species: Homo sapiens
Database: CellMarker 2.0
Cell Ontology: CL:0000451
Papers: EVA1C Is a Potential Prognostic Biomarker and Correlated With Immune Infiltration Levels in WHO Grade II/III Glioma. Frontiers in immunology 2021 (PMID 34267752) | Single-cell analysis of human glioma and immune cells identifies S100A4 as an immunotherapy target. Nature communications 2022 (PMID 35140215)
Tissue: Brain
Condition: Glioma

Marker genes (9):
- HLA-DQB1 (major histocompatibility complex, class II, DQ beta 1): experiment (PMID 34267752)
- BATF3 (basic leucine zipper ATF-like transcription factor 3): review (PMID 35140215)
- CD1C (CD1c molecule): experiment (PMID 34267752); review (PMID 35140215)
- NRP1 (neuropilin 1): experiment (PMID 34267752)
- HLA-DRA (major histocompatibility complex, class II, DR alpha): experiment (PMID 34267752)
- MHC-II: review (PMID 35140215)
- ITGAX (integrin subunit alpha X): experiment (PMID 34267752)
- HLA-DPA1 (major histocompatibility complex, class II, DP alpha 1): experiment (PMID 34267752)
- HLA-DPB1 (major histocompatibility complex, class II, DP beta 1): experiment (PMID 34267752)
